# intracellular phosphate ion homeostasis

Organism: Danio rerio
Source: Gene Ontology annotations
Aspect: biological process
Evidence codes: IBA biological aspect of ancestor; ISS sequence or structural similarity

A homeostatic process involved in the maintenance of a steady state level of phosphate ions within a cell.

Genes annotated directly (3):
- xpr1b (xenotropic and polytropic retrovirus receptor 1b): involved in, ISS; IBA
- slc34a1a (solute carrier family 34 member 1a): involved in, IBA
- slc34a1b (solute carrier family 34 member 1b): involved in, IBA

Identifier: GO:0030643
Synonyms: cellular phosphate ion homeostasis; intracellular Pi homeostasis
Parent terms: is a phosphate ion homeostasis; is a intracellular chemical homeostasis
